Organism: Aspergillus nidulans FGSC A4
Source: Gene Ontology annotations
Aspect: biological process
Evidence codes: IBA biological aspect of ancestor

Genes annotated directly (1):
- ANIA_02185 (ribonuclease): involved in, IBA

GO term: apoptotic DNA fragmentation
The cleavage of DNA during apoptosis, which usually occurs in two stages: cleavage into fragments of about 50 kbp followed by cleavage between nucleosomes to yield 200 bp fragments.
Identifier: GO:0006309
Synonyms: DNA catabolic process during apoptosis; DNA catabolism during apoptosis; DNA fragmentation involved in apoptotic nuclear change; endonucleolytic DNA catabolic process involved in apoptosis
Parent terms: is a DNA catabolic process; part of apoptotic nuclear changes
